# positive regulation of stem cell differentiation (GO:2000738)

Organism: Drosophila melanogaster
Source: FlyEnrichr library GO Biological Process GeneRIF Predicted zscore
Set type: genes predicted for the term from their co-expression with genes already linked to it

Genes (85):
- MED24 (Mediator complex subunit 24)
- 18w (18 wheeler)
- Doc3 (Dorsocross3)
- mav (maverick)
- bowl (brother of odd with entrails limited)
- gbb (glass bottom boat)
- ci (cubitus interruptus)
- Inx2 (Innexin 2)
- ec (echinus)
- pzg (putzig)
- fz (frizzled)
- Bub3 (Bub3)
- drl (derailed)
- robo2 (roundabout 2)
- sinu (sinuous)
- grh (grainy head)
- Delta (delta)
- tgo (tango)
- salm (spalt major)
- uif (uninflatable)
- dpp (decapentaplegic)
- HnRNP-K (Heterogeneous nuclear ribonucleoprotein K)
- ptc (patched)
- gsb (gooseberry)
- Lac (Lachesin)
- exd (extradenticle)
- N (Notch)
- ed (echinoid)
- Su(var)3-9 (Suppressor of variegation 3-9)
- CtBP (C-terminal Binding Protein)
- bou (boudin)
- Chro (Chromator)
- shg (shotgun)
- glo (glorund)
- egg (eggless)
- en (engrailed)
- NetA (Netrin-A)
- pnut (peanut)
- nkd (naked cuticle)
- neur (neuralized)
- gammaTub23C (gamma-Tubulin at 23C)
- Septin5 (Septin 5)
- ft (fat)
- hh (hedgehog)
- HDAC1 (Histone deacetylase 1)
- heph (hephaestus)
- Wnt5 (Wnt oncogene analog 5)
- Tollo (tollo)
- Fas3 (Fasciclin 3)
- Brd (Bearded)
- spo (spook)
- Dlish (Dachs ligand with SH3s)
- rump (rumpelstiltskin)
- pbl (pebble)
- Utx (Utx histone demethylase)
- MRG15 (MORF-related gene 15)
- ds (dachsous)
- ogre (optic ganglion reduced)
- Cep135 (Centrosomal protein 135kDa)
- hpo (hippo)
- Dcp-1 (Death caspase-1)
- grn (grain)
- sala (spalt-adjacent)
- Cbp80 (cap binding protein 80)
- Hel25E (Helicase at 25E)
- wg (wingless)
- noc (no ocelli)
- emc (extra macrochaetae)
- Eogt (EGF-domain O-GlcNAc transferase)
- danr (distal antenna-related)
- smo (smoothened)
- trn (tartan)
- Doc1 (Dorsocross1)
- fj (four-jointed)
- wls (wntless)
- Ama (Amalgam)
- tld (tolloid)
- dan (distal antenna)
- Doc2 (Dorsocross2)
- tkv (thickveins)
- net (net)
- kuk (kugelkern)
- Inx3 (Innexin 3)
- ihog (interference hedgehog)
- fz2 (frizzled 2)
